mask
Homo sapiens, Harmonizome dataset GeneRIF Biological Term Annotations

Set type: biological term
Association: gene-biological term associations from literature-supported statements describing functions of genes
Measurement: association by literature curation

Genes (11):
ANKRD17, CYP2C8, DCN, EIF4EBP3, ERCC1, F8, KCNH2, PROM1, RYR1, VWF, YAP1
